Gene list: Eye Color
Species: Homo sapiens
Database: Enrichr library PhenGenI Association 2021
Set type: genes mapped to variants associated with a trait
Resource: https://www.ncbi.nlm.nih.gov/gap/phegeni

Genes (17):
- VASH2 (vasohibin 2)
- FBXL17 (F-box and leucine rich repeat protein 17)
- SLC24A4 (solute carrier family 24 member 4)
- CPSF2 (cleavage and polyadenylation specific factor 2)
- MIR4278 (microRNA 4278)
- IRF4 (interferon regulatory factor 4)
- TENT4A (terminal nucleotidyltransferase 4A)
- TYRP1 (tyrosinase related protein 1)
- JKAMPP1 (JNK1/MAPK8-associated membrane protein pseudogene 1)
- NPLOC4 (NPL4 homolog, ubiquitin recognition factor)
- EFR3A (EFR3 homolog A)
- SLC45A2 (solute carrier family 45 member 2)
- TYR (tyrosinase)
- HERC2 (HECT and RLD domain containing E3 ubiquitin protein ligase 2)
- TTC3 (tetratricopeptide repeat domain 3)
- ADCY8 (adenylate cyclase 8)
- OCA2 (OCA2 melanosomal transmembrane protein)
